GO term: neurofilament cytoskeleton
Species: Macaca mulatta
Database: Gene Ontology annotations
Description: Intermediate filament cytoskeletal structure that is made up of neurofilaments. Neurofilaments are specialized intermediate filaments found in neurons.
Identifier: GO:0060053
Parent terms: is a intermediate filament cytoskeleton
Aspect: cellular component
Evidence codes: IBA biological aspect of ancestor; IEA electronic annotation

Genes annotated directly (3):
- NAV2 (neuron navigator 2): located in, IEA
- NDEL1 (nudE neurodevelopment protein 1 like 1): located in, IEA
- SYNM (synemin): is active in, IBA
